Relations of Homo sapiens ZDHHC3 in MSigDB transcription factor motif sets, through Pathway Commons

ZDHHC3 has its expression controlled by FOXF2; HNF4A.